Structure: ABplpa
Species: Caenorhabditis elegans
Database: Alliance of Genome Resources curated wild-type expression
Description: embryonic cell
Identifier: WBbt:0005950
Parent terms: is a embryonic cell

Genes expressed here (20):
- ceh-43 (Homeobox domain-containing protein;Homeobox protein ceh-43): (Nematoda Life Stage, in situ reporter) PMID:11747075
- cnd-1 (Neurogenic differentiation factor 1): (Nematoda Life Stage, in situ reporter) PMID:10976055; (Nematoda Life Stage, in situ reporter) PMID:18587405
- egl-18 (Putative transcription factor egl-18): (Nematoda Life Stage, in situ reporter) PMID:11532911
- elt-6 (Transcription factor elt-6): (Nematoda Life Stage, in situ reporter) PMID:11532911
- glp-1 (glp-1/Notch intracellular domain): (Nematoda Life Stage, immunohistochemistry) PMID:8168128
- inx-3 (Innexin-3): (Nematoda Life Stage, immunohistochemistry) PMID:12679112
- mes-3 (Polycomb protein mes-3): (Nematoda Life Stage, immunohistochemistry) PMID:11729149
- mls-2 (Homeobox protein mls-2): (embryo Ce, in situ reporter) PMID:22537498
- mrg-1 (Mortality factor related protein 1): (Nematoda Life Stage, immunohistochemistry) PMID:17215300
- nhr-2 (Nuclear hormone receptor family member nhr-2): (Nematoda Life Stage, in situ reporter) PMID:9133437; (Nematoda Life Stage, immunohistochemistry) PMID:9133437
- pes-1 (Forkhead box protein pes-1): (Nematoda Life Stage, in situ reporter) PMID:8162851
- plp-1 (Transcriptional activator plp-1): (Nematoda Life Stage, immunohistochemistry) PMID:19084000
- ref-1 (Regulator of fusion ref-1): (Nematoda Life Stage, in situ reporter) PMID:16376329
- scc-1 (Sister chromatid cohesion protein 1): (Nematoda Life Stage, immunohistochemistry) PMID:12808038
- sdz-33 (F-box associated domain-containing protein sdz-33): (Nematoda Life Stage, in situ reporter) PMID:15581881
- sdz-36 (SKN-1 Dependent Zygotic transcript): (Nematoda Life Stage, in situ reporter) PMID:15581881
- sdz-4 (F-box domain-containing protein): (Nematoda Life Stage, in situ reporter) PMID:15581881
- sun-1 (Sun domain-containing protein 1): (Nematoda Life Stage, immunohistochemistry) PMID:15100407
- ten-1 (EGF-like domain-containing protein;Teneurin-1;Tox-GHH domain-containing protein): (Nematoda Life Stage, in situ reporter) PMID:15936327
- unc-40 (Netrin receptor unc-40): (Nematoda Life Stage, in situ reporter) PMID:8861903
